ASF1B (Homo sapiens): relations recorded in curated interaction databases

ASF1B interacts with ASF1A (IntAct/DIP/BioGRID/HPRD) [PMID 12842904, 22407294, 23075851, 24981860, 26167883, 26496610 and 2 more]; BCAR1 (BioGRID) [PMID 33001583]; C3 (IntAct) [PMID 17353931]; CABIN1 (IntAct/BioGRID) [PMID 24981860, 28514442, 33961781]; CAPZA1 (BioGRID) [PMID 35831314]; CAPZB (BioGRID) [PMID 35831314]; CARM1 (BioGRID) [PMID 35831314]; CDAN1 (IntAct/BioGRID) [PMID 17353931, 22407294, 24981860, 28514442, 33961781]; CDIN1 (IntAct/BioGRID/HPRD) [PMID 17353931, 24981860, 28514442, 33961781]; CDK7 (BioGRID) [PMID 35831314]; CENPA (BioGRID) [PMID 34079125]; CEP170 (BioGRID) [PMID 35831314]; CHAF1A (IntAct/DIP/BioGRID/HPRD) [PMID 11897662, 17353931, 19498464, 21179005, 26167883, 26527279 and 3 more]; CHAF1B (IntAct/DIP/BioGRID/HPRD) [PMID 11897662, 16980972, 17353931, 26167883, 26527279, 27705803 and 3 more]; CHEK2 (BioGRID) [PMID 35831314]; COX8A (BioGRID) [PMID 34079125]; CSTA (IntAct/BioGRID) [PMID 24981860]; DAXX (DIP) [PMID 23075851]; DCD (IntAct/BioGRID) [PMID 24981860]; DDA1 (BioGRID) [PMID 37689310]; DDX5 (BioGRID) [PMID 35831314]; DOK2 (IntAct/BioGRID) [PMID 17353931]; DPF3 (BioGRID) [PMID 35945219]; DYNC1H1 (BioGRID) [PMID 35831314]; DYNC1LI1 (BioGRID) [PMID 35831314].
ASF1B interacts with DYNLL1 (IntAct/BioGRID) [PMID 17353931]; E2F1 (BIND) [PMID 12808131]; FABP5 (IntAct/BioGRID) [PMID 24981860]; FAS (BioGRID) [PMID 34917906]; FZR1 (BioGRID) [PMID 33306668]; GEMIN5 (BioGRID) [PMID 35831314]; H3-3A (BIND/IntAct/DIP/BioGRID/HPRD) [PMID 14718166, 15664198, 20504901, 20651253, 23075851, 24209620 and 4 more]; H3-3B (BIND/IntAct/DIP/BioGRID/HPRD) [PMID 14718166, 15664198, 20504901, 20651253, 23075851, 24209620 and 4 more]; H3-4 (BioGRID) [PMID 20953179, 21055984, 24209620]; H3C1 (BIND/IntAct/DIP/BioGRID/HPRD) [PMID 12842904, 14718166, 15664198, 17353931, 19410544, 19498464 and 12 more]; H3C10 (BIND/IntAct/DIP/BioGRID/HPRD) [PMID 12842904, 14718166, 15664198, 17353931, 19410544, 19498464 and 12 more]; H3C11 (BIND/IntAct/DIP/BioGRID/HPRD) [PMID 12842904, 14718166, 15664198, 17353931, 19410544, 19498464 and 12 more]; H3C12 (BIND/IntAct/DIP/BioGRID/HPRD) [PMID 12842904, 14718166, 15664198, 17353931, 19410544, 19498464 and 12 more]; H3C2 (BIND/IntAct/DIP/BioGRID/HPRD) [PMID 12842904, 14718166, 15664198, 17353931, 19410544, 19498464 and 12 more]; H3C3 (BIND/IntAct/DIP/BioGRID/HPRD) [PMID 12842904, 14718166, 15664198, 17353931, 19410544, 19498464 and 12 more]; H3C4 (BIND/IntAct/DIP/BioGRID/HPRD) [PMID 12842904, 14718166, 15664198, 17353931, 19410544, 19498464 and 12 more]; H3C6 (BIND/IntAct/DIP/BioGRID/HPRD) [PMID 12842904, 14718166, 15664198, 17353931, 19410544, 19498464 and 12 more]; H3C7 (BIND/IntAct/DIP/BioGRID/HPRD) [PMID 12842904, 14718166, 15664198, 17353931, 19410544, 19498464 and 12 more]; H3C8 (BIND/IntAct/DIP/BioGRID/HPRD) [PMID 12842904, 14718166, 15664198, 17353931, 19410544, 19498464 and 12 more]; H4C1 (IntAct/DIP/BioGRID) [PMID 20953179, 23075851, 24981860, 26167883, 28514442, 33961781 and 1 more]; H4C11 (IntAct/DIP/BioGRID) [PMID 20953179, 23075851, 24981860, 26167883, 28514442, 33961781 and 1 more]; H4C12 (IntAct/DIP/BioGRID) [PMID 20953179, 23075851, 24981860, 26167883, 28514442, 33961781 and 1 more]; H4C13 (IntAct/DIP/BioGRID) [PMID 20953179, 23075851, 24981860, 26167883, 28514442, 33961781 and 1 more]; H4C14 (IntAct/DIP/BioGRID) [PMID 20953179, 23075851, 24981860, 26167883, 28514442, 33961781 and 1 more]; H4C15 (IntAct/DIP/BioGRID) [PMID 20953179, 23075851, 24981860, 26167883, 28514442, 33961781 and 1 more].
ASF1B interacts with H4C16 (IntAct/DIP/BioGRID) [PMID 20953179, 23075851, 24981860, 26167883, 28514442, 33961781 and 1 more]; H4C2 (IntAct/DIP/BioGRID) [PMID 20953179, 23075851, 24981860, 26167883, 28514442, 33961781 and 1 more]; H4C3 (IntAct/DIP/BioGRID) [PMID 20953179, 23075851, 24981860, 26167883, 28514442, 33961781 and 1 more]; H4C4 (IntAct/DIP/BioGRID) [PMID 20953179, 23075851, 24981860, 26167883, 28514442, 33961781 and 1 more]; H4C5 (IntAct/DIP/BioGRID) [PMID 20953179, 23075851, 24981860, 26167883, 28514442, 33961781 and 1 more]; H4C6 (IntAct/DIP/BioGRID) [PMID 20953179, 23075851, 24981860, 26167883, 28514442, 33961781 and 1 more]; H4C8 (IntAct/DIP/BioGRID) [PMID 20953179, 23075851, 24981860, 26167883, 28514442, 33961781 and 1 more]; H4C9 (IntAct/DIP/BioGRID) [PMID 20953179, 23075851, 24981860, 26167883, 28514442, 33961781 and 1 more]; HAT1 (IntAct/BioGRID) [PMID 20953179, 24981860, 26344197, 28514442, 33961781, 35831314]; HCFC1 (BioGRID) [PMID 20133788]; HIRA (IntAct/DIP/BioGRID) [PMID 16980972, 24981860, 26527279, 28514442, 33961781]; HIRIP3 (IntAct/BioGRID) [PMID 24981860]; HNF4A (BIND) [PMID 14988562]; IDH1 (BioGRID) [PMID 22939629]; IMPDH2 (BioGRID) [PMID 35831314]; IPO4 (IntAct/BioGRID) [PMID 17353931, 20953179, 22407294, 28514442, 33961781, 35831314]; IPO5 (BioGRID) [PMID 35831314]; IPO7 (HPRD) [PMID 11470414]; KHSRP (BioGRID) [PMID 22939629]; KIF5B (BioGRID) [PMID 35831314]; LIN28A (IntAct) [PMID 34816099]; MAX (BIND) [PMID 12808131]; MCM2 (IntAct/DIP/BioGRID) [PMID 20227376, 24981860, 25963833, 26167883, 26527279, 28514442 and 1 more]; MCM3 (BioGRID) [PMID 26527279]; MCM4 (IntAct/BioGRID) [PMID 26527279, 28514442, 33961781].
ASF1B interacts with MCM5 (BioGRID) [PMID 26527279]; MCM6 (IntAct/BioGRID) [PMID 20227376, 21055984, 26527279, 28514442, 33961781]; MCM7 (IntAct/BioGRID) [PMID 26527279, 28514442, 33961781]; MMS22L (IntAct/BioGRID) [PMID 17353931, 21055984, 28514442, 33961781]; MOV10 (BioGRID) [PMID 22658674]; MRPS7 (IntAct/BioGRID) [PMID 17353931]; NASP (IntAct/BioGRID) [PMID 24981860, 26496610, 28514442, 33961781, 35831314]; NUDCD1 (BioGRID) [PMID 35831314]; NUMA1 (BioGRID) [PMID 35831314]; NUP43 (BioGRID) [PMID 37689310]; NXF1 (BioGRID) [PMID 22658674]; OTUB1 (BioGRID) [PMID 35831314]; PAN2 (IntAct/BioGRID) [PMID 28514442, 33961781]; PAN3 (IntAct/BioGRID) [PMID 28514442, 33961781]; PPTC7 (IntAct/BioGRID) [PMID 28514442, 33961781]; PSMD11 (BioGRID) [PMID 35831314]; PSMD12 (BioGRID) [PMID 35831314]; PSMD13 (BioGRID) [PMID 35831314]; PSPH (IntAct/BioGRID) [PMID 17353931]; PTPN1 (BioGRID) [PMID 35831314]; PUF60 (BioGRID) [PMID 35831314]; RBBP4 (IntAct/BioGRID) [PMID 17353931, 27705803, 28514442, 33961781, 35831314]; RBBP7 (IntAct/BioGRID) [PMID 20953179, 24981860, 27705803, 28514442, 33961781, 37689310]; RCVRN (IntAct/BioGRID) [PMID 28514442, 33961781]; RIF1 (IntAct/BioGRID) [PMID 28514442, 33961781].
ASF1B interacts with RIOK1 (BioGRID) [PMID 21081503]; RNF7 (BioGRID) [PMID 35831314]; RPL31 (IntAct/BioGRID) [PMID 17353931]; RPS20 (BioGRID) [PMID 35831314]; RPS3A (IntAct/BioGRID) [PMID 17353931]; RUFY1 (BioGRID) [PMID 35831314]; SMC5 (IntAct) [PMID 17353931]; SMS (BioGRID) [PMID 35831314]; SNRNP40 (BioGRID) [PMID 37689310]; ST13 (BioGRID) [PMID 35831314]; STAT5B (IntAct/BioGRID) [PMID 26496610]; TAF1 (BIND/HPRD) [PMID 12808131, 12842904]; TAF6 (BioGRID) [PMID 35831314]; TLK1 (IntAct/BioGRID/HPRD) [PMID 11470414, 17353931, 28514442, 33961781]; TLK2 (IntAct/BioGRID) [PMID 11470414, 17353931, 17940067, 20016786, 24981860, 28514442 and 2 more]; TONSL (IntAct/BioGRID) [PMID 17353931, 21055984, 21113133, 28514442, 33961781]; TRIM28 (BioGRID) [PMID 35831314]; TSNAX (BioGRID) [PMID 35831314]; TTN (IntAct/BioGRID) [PMID 17353931]; UBE2E1 (IntAct) [PMID 19549727]; UBE2I (IntAct) [PMID 19549727]; UBN1 (IntAct/BioGRID) [PMID 24981860, 28514442, 33961781]; UBN2 (IntAct/BioGRID) [PMID 24981860, 28514442, 33961781]; UBXN1 (IntAct/BioGRID) [PMID 17353931].
ASF1B is in a complex with ASF1A (CORUM) [PMID 14718166, 15664198]; CHAF1A (CORUM) [PMID 14718166, 15664198]; CHAF1B (CORUM) [PMID 14718166, 15664198]; CHEK2 (CORUM) [PMID 15664198]; H3-3A (CORUM) [PMID 14718166]; H3-3B (CORUM) [PMID 14718166]; H3C1 (CORUM) [PMID 14718166, 15664198]; H3C10 (CORUM) [PMID 14718166, 15664198]; H3C11 (CORUM) [PMID 14718166, 15664198]; H3C12 (CORUM) [PMID 14718166, 15664198]; H3C2 (CORUM) [PMID 14718166, 15664198]; H3C3 (CORUM) [PMID 14718166, 15664198]; H3C4 (CORUM) [PMID 14718166, 15664198]; H3C6 (CORUM) [PMID 14718166, 15664198]; H3C7 (CORUM) [PMID 14718166, 15664198]; H3C8 (CORUM) [PMID 14718166, 15664198]; H4C1 (CORUM) [PMID 14718166]; H4C11 (CORUM) [PMID 14718166]; H4C12 (CORUM) [PMID 14718166]; H4C13 (CORUM) [PMID 14718166]; H4C14 (CORUM) [PMID 14718166]; H4C15 (CORUM) [PMID 14718166]; H4C16 (CORUM) [PMID 14718166]; H4C2 (CORUM) [PMID 14718166]; H4C3 (CORUM) [PMID 14718166].
ASF1B is in a complex with H4C4 (CORUM) [PMID 14718166]; H4C5 (CORUM) [PMID 14718166]; H4C6 (CORUM) [PMID 14718166]; H4C8 (CORUM) [PMID 14718166]; H4C9 (CORUM) [PMID 14718166]; HAT1 (CORUM) [PMID 14718166]; HIRA (CORUM) [PMID 14718166, 15664198]; IPO4 (CORUM) [PMID 14718166]; NASP (CORUM) [PMID 14718166, 15664198]; RBBP4 (CORUM) [PMID 14718166]; ST13 (CORUM) [PMID 15664198].